CLCA3P (Homo sapiens): relations recorded in MSigDB transcription factor motif sets

CLCA3P has its expression controlled by ALX1; IRF1; PITX2; POU2F1; STAT5A; STAT6; TRAF4.